# Elf1 (E74 like ETS transcription factor 1) (part 2 of 4)

Organism: Mus musculus
Source: UniBind robust binding sites
Method: ChIP-seq peaks with a well-placed motif match, within 1000 bases of a transcription start site; from most of the collection's experiments

Genes with a site, most supported first, continued:
E230015B07Rik, Rab43, Cnbp, ENSMUSG00000107798, Copg1, Rab7, Sec61a1, Gm44430, Abtb1, Gm15612, Mcm2, Gm45217, Ccdc174, Gm44712, Rbsn, Slc25a26, Tmf1, Shq1, Trnt1, Setmar, Arl8b, Edem1, Thumpd3, Gm43868, Gt(ROSA)26Sor,
Setd5, Mtmr14, Brpf1, Ogg1, Gm15492, Tada3, Arpc4, Jagn1, Emc3, Fancd2, Sec13, Atg7, Rpl32, Snora7a, Mbd4, Ift122, Hnrnpf, ENSMUSG00000042087, Gm43863, Bms1, Dcp1b, Adipor2, Wnk1, Kdm5a, M6pr,
Aicda, Gm5112, Phb2, Emg1, Cdca3, Usp5, Cops7a, Zfp384, Ing4, Gm44597, Nop2, Mrpl51, Ncapd2, Ndufa9, Tigar, Parp11, Etv6, Bcl2l14, Borcs5, Ddx47, H2aj, ENSMUSG00000105415, Wbp11, BC049715, Strap,
Pyroxd1, Recql, Golt1b, Fgfr1op2, Ints13, Stk38l, Caprin2, Cnot3, ENSMUSG00000085039, Leng1, Gm15929, Tsen34, Mboat7, Leng8, D030047H15Rik, Ppp6r1, Gm44878, Hspbp1, Kmt5c, Gm24537, Rpl28, Ube2s, Isoc2b, Zfp628, Zfp524,
Fiz1, Gm44973, Zfp865, U2af2, Gm45133, Epn1, Zfp787, Gm45841, Gm36371, Gm45069, Zfp954, Gm44697, Zfp418, Clcn4, Mir5620, Zfp606, Zfp110, Zfp324, Zfp446, Zbtb45, Chmp2a, Ube2m, Nop53, ENSMUSG00000093249, Meis3,
Dhx34, Ccdc9, Slc1a5, Calm3, Ccdc61, ENSMUSG00000086533, Sympk, Foxa3, Fbxo46, Qpctl, Snrpd2, Vasp, Gm44698, Ercc1, Trappc6a, Bloc1s3, Clasrp, Relb, Clptm1, Tomm40, Lncob1, Zfp180, Zfp235, Zfp94, Smg9,
Irgq, Gm53033, Rps19, Arhgef1, Ccdc97, Hnrnpul1, Rab4b, Itpkc, Coq8b, Shkbp1, Sertad1, Pld3, 2310022A10Rik, Zfp607b, Zfp59, Zfp607a, Zfp974, Zfp780b, Psmc4, Fbl, ENSMUSG00000109015, Zfp36, Gm44710, Mrps12, Sars2,
Map4k1, Eif3k, Psmd8, Catsperg1, Zfp84, Zfp790, Zfp383, 1700020L13Rik, Wdr62, Alkbh6, E130208F15Rik, Nfkbid, Lin37, Psenen, U2af1l4, Gm49396, Cox6b1, Rbm42, Fxyd5, Mir7050, Gpatch1, Cep89, Faap24, Uri1, 1600014C10Rik,
ENSMUSG00000108332, Zfp619, AI987944, Gm17102, AW146154, Gm20449, Zfp141, Zfp715, Etfb, Etfbl, Zfp719, Ctu1, ENSMUSG00000108783, 1700028J19Rik, 2410002F23Rik, Gm28496, Josd2, Nr1h2, Vrk3, Zfp473, Atf5, ENSMUSG00000074141, Nup62, Akt1s1, Tbc1d17,
Mir707, Pnkp, Fuz, Ap2a1, Nosip, Prrg2, Rps11, Pih1d1, Aldh16a1, Cd37, Nucb1, Plekha4, Ppp1r15a, Bcat2, Sphk2, Rpl18, ENSMUSG00000003271, Grwd1, ENSMUSG00000110020, Odad1, Gm45442, Sergef, Gtf2h1, Hps5, Tsg101,
Spty2d1, Gm32031, Zdhhc13, Prmt3, Fancf, Herc2, Gm34121, Klf13, Mtmr10, Gm45212, Mphosph10, Mcee, Tm2d3, Selenos, Gm45081, Mef2a, Lrrc28, Gm44686, Det1, ENSMUSG00000108791, Fanci, Polg, ENSMUSG00000108599, Ticrr, Ap3s2,
ENSMUSG00000097699, Sema4b, Cib1, Gdpgp1, Ngrn, Vps33b, Rccd1, Iqgap1, Wdr73, Sec11a, Rps17, 2900076A07Rik, Ramac, 3110040N11Rik, Gm45845, Gm45016, Tm6sf1, Gm45014, ENSMUSG00000085080, Abhd17c, ENSMUSG00000097016, Ctsc, Hikeshi, Tmem126a, Gm44907,
Ankrd42, Gm37008, Pcf11, Nars2, C230038L03Rik, Alg8, Ints4, Uvrag, Gm45185, Rps3, Snord15a, Ppme1, C2cd3, Coa4, Mrpl48, Rab6a, Fam168a, Arap1, ENSMUSG00000110239, Anapc15, Lrrc51, Xntrpc, Rnf121, Xndc1, Trim21,
Trim12c, Smpd1, Arfip2, ENSMUSG00000089847, Gm45799, Taf10, Eif3f, Rpl27a, Akip1, Tmem9b, 4930431P19Rik, Tmem41b, Ipo7, Ctr9, Copb1, Psma1, Gm45155, Ccp110, Vps35l, ENSMUSG00000108979, Knop1, Iqck, Lyrm1, Dcun1d3, Cog7,
Gm44987, Ubfd1, Ears2, Dctn5, Palb2, Lcmt1, Kdm8, Nsmce1, Katnip, Gtf3c1, Xpo6, Rabep2, Sh2b1, Tufm, Atxn2l, Eif3c, Gm25579, Cln3, Bola2, Slx1b, Coro1a, Ypel3, ENSMUSG00000055323, Ppp4c, Aldoa,
Ino80e, Hirip3, Kctd13, Cd2bp2, Mylpf, Tbc1d10b, Zfp553, ENSMUSG00000108760, Zfp764, Zfp688, Prr14, Phkg2, Gm28198, Orai3, Zfp668, Zfp646, Prss36, Armc5, Zfp696, Rusf1, Sec23ip, Gm44672, Wdr11, Btbd16, Fam53b,
Edrf1, Uros, Bccip, Bet1l, Ric8a, Gm45785, Sirt3, Psmd13, Rnh1, Hras, Lrrc56, Rassf7, Phrf1, Gatd1, Pidd1, Rplp2, Pnpla2, Chid1, Tollip, Ctsd, Tssc4, Cars1, ENSMUSG00000086828, Nadsyn1, Dhcr7,
Fadd, LTO1, Bc1, Tpcn2, Xab2, Pet100, Stxbp2, Trappc5, Gm45231, Map2k7, Gm49320, Snapc2, Zfp958, Gm7461, Gm6410, Lig4, Naxd, Cars2, Ing1, Ankrd10, Mir7238, Arhgef7, Tubgcp3, 4931415C17Rik, Cul4a,
Pcid2, Cdc16, Erich1, ENSMUSG00000074461, Atp7b, Alg11, Mrps31, Gm45453, Ikbkb, Gins4, Letm2, ENSMUSG00000043794, Nsd3, Lsm1, Bag4, Thap1, Mak16, Ubxn8, Gtf2e2, ENSMUSG00000049476, Leprotl1, Tnks, ENSMUSG00000054247, Eri1, Tusc3,
Pcm1, Ufsp2, Cfap96, Cfap97, Irf2, Gm16675, Rwdd4a, Trappc11, Cdkn2aip, Spcs3, Fbxo8, Cep44, Galnt7, Hpf1, Tmem192, Gm45242, Naf1, Nat2, Zfp930, Zfp868, Zfp869, Zfp866, Atp13a1, Gmip, Ndufa13,
Tssk6, Gatad2a, Sugp1, Mau2, Nr2c2ap, Borcs8, Rfxank, ENSMUSG00000079033, Cope, Ddx49, Uba52, Kxd1, Fkbp8, Isyna1, Gm45546, Lsm4, Mpv17l2, Pik3r2, ENSMUSG00000100691, Mast3, Arrdc2, Myo9b, Haus8, Use1, Ocel1,
Babam1, Mrpl34, Dda1, Colgalt1, Zfp709, Rab8a, Gm16091, Fam32a, Ap1m1, Cherp, Slc35e1, ENSMUSG00000097000, Tmem38a, Smim7, Tmem184c, Otud4, Anapc10, Abce1, Usp38, Noazfp, Elmod2, Ndufb7, Dnajb1, Pkn1, Ddx39a,
Mir8111, Rfx1, C330011M18Rik, Dcaf15, Brme1, Cc2d1a, D8Ertd738e, Mri1, Yju2b, Rad23a, Farsa, Gcdh, Junb, Dhps, Wdr83, Wdr83os, Man2b1, Itfg1, Phkb, Lonp2, Adcy7, Snx20, Cyld, Chd9, Rbl2,
Aktip, Bbs2, Psme3ip1, Rspry1, Polr2c, Katnb1, Usb1, Zfp319, Cfap20, Csnk2a2, Gins3, Setd6, Ciao2b, Tradd, Fbxl8, Matcap1, ENSMUSG00000110611, E2f4, Tmem208, Fbxl9, Thap11, Dpep2, Nfatc3, Utp4, Chtf8,
Derpc, Sntb2, Cog8, Nip7, Nfat5, Wwp2, Psmd7, Dhodh, Cmtr2, Vac14, Ddx19b, Exosc6, Wdr59, Cfdp1, Gabarapl2, Kars1, Terf2ip, Mon1b, Wwox, Mlycd, Taf1c, Zdhhc7, A130014A01Rik, Gins2, ENSMUSG00000097773,
Map1lc3b, Zfpm1, Zc3h18, Ankrd11, 2810013P06Rik, Spg7, Chmp1a, Spata33, Tcf25, Ccsap, Taf5l, Cog2, Arv1, Ttc13, Fsaf1, Gnpat, Sprtn, Exoc8, Tsnax, Coa6, Rbm34, Zfp1006, Gm32856, Msantd4, Dync2h1,
Dcun1d5, Birc3, Cwc15, Kdm4d, Panx1, Cep295, Chordc1, Zfp317, Zfp26, Zfp846, Fbxl12, Ubl5, Tyk2, Keap1, Prkcsh, Odad3, Zfp653, Gm16845, Gm49318, Ecsit, Zfp809, Dpy19l1, Gm47772, Herpud2, Gm29642,
Vps26b, Ncapd3, Snx19, ENSMUSG00000111109, Nfrkb, Srpra, Foxred1, Ddx25, Pus3, Hyls1, Pate2, Stt3a, Gm26787, Ccdc15, Tbrg1, Zfp202, Hspa8, Tbcel, Nlrx1, Hinfp, Hyou1, ENSMUSG00000111088, Slc37a4, Rps25, Trappc4,
Gm47230, Ift46, Ube4a, Cep164, Pafah1b2, Zpr1, Usp28, Pts, Gm47077, Sdhd, Timm8b, Pih1d2, Nkapd1, Ddx10, Npat, Atm, Idh3a, Psma4, AY074887, Fbxo22, Hmg20a, Imp3, Snupn, Man2c1, Man2c1os,
Commd4, Prmt2ip, Ppcdc, Scamp2, Edc3, Clk3, Arid3b, Ubl7, Stoml1, Arih1, Rplp1, Aagab, Iqch, Map2k1, Ints14, Dpp8, Pdcd7, Spg21, Trip4, Csnk1g1, Ciao2a, Usp3, Rps27l, Gtf2a2, Adam10,
Polr2m, Tcf12, Gm44503, Dnaaf4, Ccpg1, Pierce2, Pigb, Pigbos1, Rsl24d1, Arpp19, Cox7a2, Cdc50a, 4930429F24Rik, Bckdhb, Gm36278, Rwdd2a, Pgm3, Cyb5r4, Tmed3, Plscr1, U2surp, Gm28424, Atr, 1700065D16Rik, Atp1b3,
Copb2, ENSMUSG00000051074, Mrps22, Faim, Dbr1, Cep63, Anapc13, Topbp1, Dnajc13, Gm37563, Nudt16, Aste1, Nek11, Atp2c1, Pik3r4, Poc1a, Dcaf1, Mapkapk3, Tmem115, Rassf1, Tusc2, ENSMUSG00000102324, Rbm5, Rbm6, Mon1a,
Gmppb, Apeh, Rhoa, Tcta, Klhdc8b, Ccdc71, Usp19, Qars1, Dalrd3, Arih2, Slc25a20, Ip6k2, Shisa5, Trex1, Ccdc51, Tma7, Dhx30, Smarcc1, Elp6, Kif9, Klhl18, Ccdc12, Gm42470, Pdcd6ip, Ubp1,
Glb1, Tmppe, Cnot10, Dync1li1, Azi2, Cmc1, Gm17399, Dlec1, Oxsr1, Wdr48, Gm2449, Slc25a38, Rpsa, 5830454E08Rik, Ulk4, ENSMUSG00000110863, Sec22c, Higd1a, ENSMUSG00000111079, Zfp445, Sacm1l, Lztfl1, Fyco1, Wdr45, Gm45208,
Otud5, Was, Rbm3, Rbm3os, Ebp, 1810030O07Rik, Med14, Gm14634, Uba1, Cdk16, Uxt, A230072C01Rik, Zfp182, Wdr44, Nkap, Zbtb33, Mcts1, C1galt1c1, Thoc2, Stag2, Slc25a14, Rbmx2, Pabir2, Bcap31, Abcd1,
Idh3g, Ssr4, Irak1, Mir718, Mir5132, Rpl10, Ikbkg, G6pdx, Vbp1, Prkx, Tab3, Pola1, Amer1, Las1l, Yipf6, Igbp1, Pdzd11, Kif4, Snx12, Taf1, Ogt, Rlim, Abcb7, 5530601H04Rik, Pbdc1,
Atp7a, Pgk1, Chmp1b2, Tent5d, 2810403D21Rik, Chm, Trmt2b, Gla, Hnrnph2, Gprasp1, Armcx5, Morf4l2, Slc25a53, Psmd10, Atg4a, Nxt2, Acsl4, Alg13, Apex2, Gnl3l, Ribc1, Smc1a, Kdm5c, Sat1, Rps6ka3,
Bclaf3, Phka2, Ap1s2, Siah1b, Piga, Gemin8, Msl3, Hccs, Gm15246, Mrpl15, Tcea1, Tram1, Eloc, D030040B21Rik, Mcm3, Tram2, Gm28287, Tsga10, Gm26805, Cnot11, 1700066B17Rik, Slc67a2, AI597479, Tgfbrap1, Poglut2,
Bivm, Nab1, Mfsd6, Hibch, Nop58, Lancl1, Bard1, ENSMUSG00000093843, Rpl37a, Gm28294, Chpf, Tmem198, Fbxo36, Sp100, Gm17017, A630001G21Rik, Itm2c, Nucleolin, ENSMUSG00000073627, Hjurp, Dtymk, Ing5, Gin1, Ppip5k2, Zcchc2,
Gm7160, Gm27184, Tmem185b, Slc35f5, Ccnt2, 2900009J06Rik, Mcm6, Dyrk3, Srgap2, Fam72a, Ctse, Rbbp5, 6030442K20Rik, ENSMUSG00000096712, Ube2t, Ptpn7, Ptprv, Arl8a, Csrp1, Dennd1b, Gm37045, Zbtb41, Aspm, Glrx2, Acbd6,
Tor1aip1, Tor1aip2, Ralgps2, ENSMUSG00000101905, ENSMUSG00000049881, Rasal2, 4930523C07Rik, ENSMUSG00000104111, Mrps14, Rc3h1, Prdx6, Mettl13, Prrc2c, Pou2f1, Gm26665, Dusp12, Gm26620, ENSMUSG00000089838, Ly9, Igsf8, Tagln2, 4933439K11Rik, Opn3, Chml, Itpkb,
ENSMUSG00000055676, Aida, Brox, Dusp10, 1700056E22Rik, Rab3gap2, Rrp15, ENSMUSG00000097784, D730003I15Rik, Utp25, Cr1l, Fbxo5, Ulbp1, Lats1, Shprh, Reps1, Mtfr2, E030030I06Rik, Gtf3c6, ENSMUSG00000065870, Snord3a, Mical1, Afg1l, Pdss2, Mtres1,
Prep, Ascc3, Serinc1, Septin10, Sowahc, Sgpl1, Hk1, Hk1os, Vps26a, Ctnna3, Nrbf2, Egr2, Ado, Ube2d1, Rab36, Lss, Trappc10, Agpat3, Gm47992, Ptbp1, E130317F20Rik, Dazap1, Tcf3, Abhd17a, Gm29093,
Mrpl54, Fzr1, Sirt6, Zfp938, Txnrd1, Cry1, ENSMUSG00000054027, Gnptab, Elk3, Metap2, Cep83, Cep83os, Rlig1, E2f7, Bbs10, Frs2, Rap1b, ENSMUSG00000112402, Lemd3, Arhgap9, R3hdm2, ENSMUSG00000040195, ENSMUSG00000087163, Ap1b1, Dbnl,
Zmiz2, ENSMUSG00000086839, Purb, Gm11998, Sec61g, Fbxo48, Eldr, Etaa1, ENSMUSG00000086468, Aftph, B3gnt2, Rel, Vrk2, ENSMUSG00000068314, Mtif2, Rps27a, Clhc1, Acyp2, Psme4, Gm12107, Mpg, Spdl1, Gm12148, Pwwp2a, Mgat1,
Gm26542, Hnrnpab, Cdkl3, Septin8, Galnt10, 2810021J22Rik, Flcn, ENSMUSG00000087249, Flii, Dhrs7b, Specc1, Trpv2, Cox10, ENSMUSG00000087497, Pik3r5, Snord118, Fxr2, Gm12309, Mpdu1, Mir1934, Acap1, ENSMUSG00000109715, Blmh, Ssh2, Taok1,
Pigs, Nf1, Rab11fip4os1, Crlf3, Rnf135, Slfn5, Slfn10, Slfn2, Slfn3, Mrpl27, Eme1, Tac4, Ube2z, Cdk5rap3, D030028A08Rik, Gm11532, Osbpl7, Gm11574, Pip4k2b, Mir8102, Snora21, Rpl23, Fbxo47, Gm11630, Zpbp2,
Cdc6, Krt10, Acly, Dnajc7, Nkiras2, Stat5a, Tmem106a, Arl4d, G6pc3, Eftud2, Dnaaf19, Dcakd, Spata32, Arhgap27os3, Plekhm1, ENSMUSG00000106014, Kansl1, Mettl2, Strada, Ddx42, Ccdc47, 1810010H24Rik, Cep112, Arsg, Slc16a6,
Mrpl58, Jpt1, Gga3, Mrps7, H3f3b, Fbf1, Mfsd11, Srsf2, Tnrc6c, Lgals3bp, Cant1, Engase, Sgsh, Slc26a11, Endov, A930037H05Rik, Mcrip1, Gps1, Rfng, Dus1l, Wdr45b, Ddx1, Slc66a3, Pdia6, Cpsf3,
ENSMUSG00000062352, Gm25821, Trappc12, Scfd1, Mettl28, Srp54a, Mbip, Gm527, Arid4a, 3110056K07Rik, Ppm1a, Prkch, Hspa2, 4930426I24Rik, Max, ENSMUSG00000112545, Numb, Mideas, Ttll5, Erg28, Irf2bpl, Adck1, Gm5655, Sel1l, Gpr65,
Golga5, Vrk1, ENSMUSG00000112971, Tecpr2, Cinp, Gm48405, Mark3, 2810029C07Rik, Coa8, Bag5, Brf1, Tedc1, Akr1e1, ENSMUSG00000094772, Psma2, Mrpl32, Yae1d1, Gm48778, Zscan26, H4c9, H4c8, Gm11335, H4c3, ENSMUSG00000114665, Txndc5,
ENSMUSG00000114638, Jarid2, Atxn1, Fam8a1, Nup153, Tpmt, Kdm1b, Auh, Sptlc1, Rab24, B4galt7, Hnrnpa0, Gm3325, Zfp808, ENSMUSG00000076246, Zfp935, Zfp708, Rsl1, Zfp429, Zfp459, Tent4a, Clptm1l, Zfp72, Slf1, 2210408I21Rik,
Polr3g, Mblac2, Msh3, Dhfr, Serinc5, Mtx3, ENSMUSG00000113631, Ptcd2, Mrps27, Kdg4, Nln, Sgtb, Depdc1b, ENSMUSG00000090358, Hmgcs1, Ecd, Fam149b, Anxa7, Ppp3cb, 1810062O18Rik, Pofut4, Zswim8, Kat6b, Comtd1, A430057M04Rik,
Gm26660, Arf4, ENSMUSG00000090861, Hesx1, Prkcd, Hacl1, Btd, Gm49387, Ncoa4, Glud1, Shld2, Ghitm, Gnpnat1, Ddhd1, Mir5131, Gmfb, Tep1, Gm26782, Rnase4, Ang, Mettl17, ENSMUSG00000105090, Mrpl52, ENSMUSG00000115767, Psmb5,
Ipo4, Gmpr2, Nedd8, Parp4, Cpap, Cryl1, Rcbtb1, Dleu2, ENSMUSG00000097997, ENSMUSG00000098626, Neil2, Extl3, Rhobtb2, ENSMUSG00000114446, Egr3, 9930012K11Rik, Rcbtb2, Ccdc122, Lacc1, Akap11, Ndfip2, Stk24, Prkaa1, Ptger4, Nipbl,
Spef2, Dap, Rpl30, ENSMUSG00000115685, Ywhaz, Mtbp, Mrpl13, Derl1, Ntaq1, Fbxo32, Gm15943, Fam91a1, Asap1, Sla, St3gal1, ENSMUSG00000093387, 4933427E11Rik, Jrk, Zfp623, Exosc4, Gpaa1, Hgh1, Vps28, Slc33a2, Zfp7,
Gm49527, Gm36738, Micall1, Gm23220, Adsl, Ndufa6, Gm20324, Nfam1, Poldip3, Rnu12, Gtse1, Selenoo, Dennd6b, Ncaph2, Lmf2, Sco2, C230037L18Rik, Arid2, Tmem106c, Kansl2, Ccnt1, ENSMUSG00000091050, Tuba1a, Gm49450, Tuba1c,
Ubald1, ENSMUSG00000087168, Eef2kmt, Clec16a, Rsl1d1, 2610020C07Rik, A930007A09Rik, Mpv17l, Pdxdc1, Mcm4, Ppm1f, Rimbp3, Klhl6, Parl, Dvl3, Gm16618, Abcf3, Gm15760, Eif4a2, Gm32679, Bdh1, Gm15743, Pigx, Cep19, Pcyt1a,
Osbpl11, Snx4, Rabl3, Gtf2e1, Ndufb4, Gsk3b, Tmem39a, Zdhhc23, Gramd1c, Naa50, Usf3, Pcnp, Gbe1, Samsn1, Btg3, Mrpl39, Scaf4, Paxbp1, 4931406G06Rik, Gart, Vps26c, 3300005D01Rik, Rsph3b, Gm49719, Tagap,
Prkn, Pacrg, Wtap, ENSMUSG00000085705, Tbp, Zfp677, Zfp229, Zfp945, Zfp40, Amdhd2, E4f1, Rps2, Snora64, Snora78, ENSMUSG00000090101, Mrps34, Eme2, Jmjd8, ENSMUSG00000118107, Bnip1, Gm17382, Bak1, Itpr3, Lemd2, Ppil1,
Gm50068, Rasal3, Zfp871, ENSMUSG00000091968, Adamts10, Mdc1, ENSMUSG00000092368, H2-T22, Gm6034, Cdc5l, B230354K17Rik, Slc35b2, Hsp90ab1, Cul7, Rftn1, Mydgf, Man2a1, Ddx11, Rab12, Tgif1, ENSMUSG00000097154, Ypel5, Ehd3, Eif2ak2, Rmdn2,
Hnrnpll, Thada, Epas1, Mettl4, 2700099C18Rik, Svil, Zfp438, Kif5b, ENSMUSG00000117519, Epc1, Wac, ENSMUSG00000117505, Mib1, Rbbp8, Gm50069, Zfp397, Rmp24, Sap130, Kdm3b, Spata24, Gm50318, Slc35a4, Apbb3, Fchsd1, Dele1,
1700086O06Rik, Rnf14, Arhgap26, Pggt1b, Tmed7, Dtwd2, Gm16283, Csnk1g3, Dctn4, Rbm22, Csnk1a1, Fech, Mbd2, Me2, Mbd1, Ark2n, ENSMUSG00000056682, Rbfa, Naa12, Txnl4a, Gm50209, Nfatc1, Zfp236, Gm10524, ENSMUSG00000024869,
Nudt8, 4833408A19Rik, Ankrd13d, Slc29a2, Eif1ad, Banf1, Ap5b1, Rela, Sipa1, Slc25a45, Syvn1, Ppp2r5b, Cdc42bpg, Rasgrp2, Tmem223, Polr2g, Snora57, 1810009A15Rik, Mir5136, Gm49416, Fen1, Tmem258, Ostf1, Nmrk1, Carnmt1,
ENSMUSG00000118047, Pabir1, Plpp6, Spata6l, Ak3, Rcl1, Jak2, Uhrf2, Cstf2t, Minpp1, Gm54639, Rnls, Kif20b, Gm27042, Lcor, Mms19, Got1, Cwf19l1, Poll, Dpcd, Hps6, Nolc1, Borcs7, Sfr1, Gsto2,
Xpnpep1, ENSMUSG00000097636, Gm16299, Zdhhc6, Vti1a, Pdzd8, ENSMUSG00000110210, Dennd10, Csf2ra, Prpf18, Usp6nl, ENSMUSG00000118578, Gm37851, Rbm17, Vim, Psd4, Arrdc1, Fut7, Traf2, Dnlz, ENSMUSG00000086779, Wdr5, Gm25541, Gm13421, Coq4,
Trub2, Pkn3, Tbc1d13, Kyat1, Fubp3, ENSMUSG00000050592, Golga2, Swi5, Ciz1, Bbln, Slc25a25, Gm37169, ENSMUSG00000083533, Zbtb26, Psmb7, Arhgap15, Prpf40a, Gm13572, Wipf1, Mtx2, Ift70b, Prkra, Plekha3, Cwc22, Itgav,
Zdhhc5, Clp1, Timm10, Mtch2, Acp2, ENSMUSG00000086206, Ddb2, Arfgap2, Alkbh3, Kif18a, Lin7c, Rpap1, Gm28042, ENSMUSG00000087458, Jmjd7, Wdr76, Mfap1a, Eif3j1, ENSMUSG00000104603, Blvra, Morrbid, Ckap2l, Gm14023, Idh3b, Tmx4,
Sec23b, Gzf1, 3300002I08Rik, H13, Tpx2, Efcab8, Chmp4b, Ggt7, Mmp24os1, Cpne1, Rbm12, Gm28036, Nfs1, Romo1, Tgif2, 5730471H19Rik, Manbal, Ift52, Mybl2, Zswim1, Zfp335, Zfp335os, Slc35h1, Trp53rka, ENSMUSG00000085274,
Trp53rkb, Stau1, Rnf114, Spata2, Pard6b, Osbpl2, Mrgbp, Dido1, Helz2, Gmeb2, Rtel1, ENSMUSG00000082766, Tbl1xr1, Phc3, Actl6a, Ccdc39, Atp11b, Zfp267, Afg2a, Nudt6, Plk4, Gm37170, Cog6, Nhlrc3, Proser1,
Supt20, Commd2, Gpr171, Gmps, Tmem131l, Tmem154, Gatb, ENSMUSG00000085527, Sh2d2a, Mrpl24, Glmp, Ubqln4, Lamtor2, Ssr2, Arhgef2, Dennd4b, Chtop, Gabpb2, Gm16740, Mcl1, Prpf3, Gm26594, Bola1, H2ac18, Gm20634,
ENSMUSG00000105610, Txnip, ENSMUSG00000087610, Pias3, Rnf115, Polr3c, Sec22b, Gm15999, Ttf2, Trim33, 2010016I18Rik, Lamtor5, Sars1, Tmem167b, Taf13, Dnttip2, Sec24b, Cenpe, Manba, Nfkb1, Pkn2, Gm43646, Odf2l, Prkacb, Usp33,
Zzz3, Nsmaf, Otud6b, Wwp1, Ccnc, Tstd3, Tzmp1, Topors, Ube2r2, Kif24, Nudt2, Vcp, Fancg, Stoml2, Gne, Melk, Xpa, Trmo, Trim14, Gm16731, Tbc1d2, Gm568, Smc2, Smc2os, Txn1,
Ptbp3, ENSMUSG00000046145, Snx30, Prpf4, Cdc26, Alad, Akna, Snapc3, Ccdc171, Jun, Usp1, Pgm1, Magoh, Czib, Cc2d1b, Gm12743, Spata6, Cmpk1, Gm24045, Nsun4, Tesk2, Rps8, Gm26330, Snord55, ENSMUSG00000094405,
Dmap1, Ipo13, Zfp691, Foxj3, Frg2f1, Zmpste24, Trit1, Macf1, Mtf1, Gnl2, Meaf6, Gm12932, Zmym6, Yars1, S100pbp, Tmem234, Eif3i, Khdrbs1, Zcchc17, Snrnp40, Gmeb1, Sesn2, Gm12981, Stx12, Gm13033,
Ahdc1, Nudc, Arid1a, Cd52, Sh3bgrl3, Pdik1l, Paqr7, Srrm1, Usp48, Eif4g3, Hp1bp3, ENSMUSG00000086159, Rcc2, Dnajc16, Mthfr, Clcn6, Fbxo6, Exosc10, Park7, Dnajc11, Nol9, Tas1r1, Lrrc47, Cdk11b, Gm16023,
Ssu72, Ints11, Cptp, Acap3, Pusl1, Crot, ENSMUSG00000099209, Gm37153, Dmtf1, Gm29254, Phtf2, Tmem60, Abcb8, Cdk5, Chpf2, Rheb, Prkag2, 2900005J15Rik, Insig1, Gm26608, Gm43809, Rbks, Fam53a, ENSMUSG00000097271, Tnip2,
Slc75a1, Nop14, Grk4, Rgs12, Tbc1d14, Ncapg, 1600023N17Rik, Anapc4, 5830416I19Rik, Ugdh, Tec, Ociad1, Snora26, Dancr, Gm43416, Chic2, Srd5a3, Ppat, Paics, Mob1b, Cdkl2, Uso1, Ccng2, Bmp2k, Gm9484,
Mrps18c, Helq, Gm43511, A430073D23Rik, Gm35315, Golga3, ENSMUSG00000086247, Ankle2, ENSMUSG00000104970, Gm42596, Pitpnb, ENSMUSG00000099219, Gm27680, Coro1c, Kctd10, Ube3b, Gltp, Srsf9, Cox6a1, ENSMUSG00000107288, Rab35, 1110006O24Rik, Cit, Spring1, Rnft2,
Ptpn11, Acad10, Brap, Kdm2b, Mlxip, Gm15747, Abcb9, Mphosph9, Mtrfr, Gm37415, Sbno1, ENSMUSG00000099144, Ran, Sfswap, ENSMUSG00000104873, Mrps17, Asl, Limk1, Prkrip1, Zfp113, Cox19, Psmg3, Gm26938, Rnf216, Usp42,
ENSMUSG00000097287, Atp5mf, Zfp655, Lnx2, Polr1d, Gm43150, ENSMUSG00000097321, Rfc3, ENSMUSG00000106734, Bet1, C1galt1, Glcci1, Pot1a, Zfp800, Calu, Irf5, Ahcyl2, Lncpint, Akr1b10, Slc37a3, Rab19, Rny3, Zfp398, Lrrc61, Spmip4,
Hpgds, Mrpl35, ENSMUSG00000079511, Ccdc142, Mob1a, Bola3, Stambp, Tex261, Sfxn5, Pcbp1, 1600020E01Rik, Arhgap25, Gm44198, Isy1, Eefsec, ENSMUSG00000107561, Ruvbl1, ENSMUSG00000097693, 1810044D09Rik, Xpc, Lsm3, Slc6a6, Nr2c2, Kbtbd8, ENSMUSG00000085413,
Gm43935, Vgll4, Tamm41, Atp6v1e1, Gm44148, Ptpn6, Grcc10, Rnu7, ENSMUSG00000030337, ENSMUSG00000056771, Itfg2, 2310001H17Rik, Magohb, Gm44958, Gm43982, Crebl2, Gpr19, 2810454H06Rik, Etfrf1, Dnai7, Mrps35, Tfpt, Prpf31, Zfp28, Rps5,
Ap2s1, Prkd2, Opa3, Polr1g, Gm44659, Gm4598, Cic, Dmac2, Bckdha, Exosc5, Zfp60, Gmfg, Sirt2, Nfkbib, Zfp27, Mir7668, Zfp14, Hcst, Gramd1a, ENSMUSG00000104113, Uba2, Gpi1, Zfp175, Irf3, Bcl2l12,
Dbp, Saal1, E2f8, Gm2788, ENSMUSG00000108620, Lysmd4, 1700112J16Rik, Blm, Efl1, Saxo2, Il16, Tlnrd1, Gm44861, Crebzf, Ccdc90b, Arrb1, ENSMUSG00000109002, Pold3, ENSMUSG00000073985, Lamtor1, Tomt, Pgap2, Nup98, Trim68, Trim12a,
Gm15133, Rrp8, Ilk, Mrpl17, Far1, Tnrc6a, Nfatc2ip, Kif22, AI467606, ENSMUSG00000000486, Zfp764l1, Rnf40, Cfap119, Kat8, Fus, Pycard, Gm45205, Inpp5f, Gm43580, Bub3, Inpp5a, Pgghg, Tspan32, Ccl25, Elavl1,
Abhd13, ENSMUSG00000096957, Champ1, Fbxo25, Ckap2, Golga7, Gm45412, Plekha2, ENSMUSG00000110148, Plpp5, Erlin2, Brf2, Tti2, Snord13, Ppp2cb, Saraf, Frg1, Slc25a4, Cenpu, Ing2, ENSMUSG00000074357, Aga, Sh3rf1, Klhl2, Zfp781a,
Gm10033, Pbx4, Yjefn3, Upf1, Ssbp4, Map1s, Zfp617, Zfp961, Tpm4, Prmt9, Lsm6, Tecr, Mir1668, Gm45778, Asf1b, Gm10644, Gm50464, Get3, Fbxw9, A230103J11Rik, Dnaja2, Gm45640, Arl2bp, Cbfb, ENSMUSG00000104168,
Slc7a6, Slc7a6os, Prmt7, Pdf, Terf2, Mir7075, Cyb5b, Txnl4b, Dhx38, Ist1, Ap1g1, Cog4, Sf3b3, Zfp1, Dynlrb2, Sdr42e1, Hsbp1, Meak7, Klhl36, Gse1, 1700016A09Rik, Cox4i1, Emc8, Gm27021, Klhdc4,
ENSMUSG00000077421, Gm45894, Cdk10, Gm45805, Nrp1, Mir1903, Tmem123, Ccdc82, Mtmr2, Cep57, Fam76b, Mre11a, Ankrd49, Med17, Zfp560, ENSMUSG00000110910, Fbxl12os, Gm48069, Pin1, Ppan, Dnmt1, Icam1, Fdx2, Gm49373, Raver1,
ENSMUSG00000086016, ENSMUSG00000111497, Cdc37, Kri1, Yipf2, Timm29, Smarca4, Rp9, Septin7, Gm27201, Tirap, Gramd1b, Gm16096, Ddx6, Arcn1, Atp5mg, ENSMUSG00000111082, Pcsk7, Rnf214, Bud13, Gm5617, Rbm7, Fdxacb1, Cfap68, ENSMUSG00000110867,
Peak1, Snx33, Ulk3, Csk, Bbs4, Snapc5, Rab11a, Hacd3, Mtfmt, Tpm1, Bnip2, Gm28731, Ccnb2, Rnf111, Mindy2, Atosa, Lrrc1, ENSMUSG00000099094, Fbxo9, Cilk1, Tent5a, Snx14, Gm29395, ENSMUSG00000056418, Nmnat3,
Cep70, Gm38327, Rpl29, Parp3, Rrp9, Rbm15b, Manf, ENSMUSG00000090207, Nprl2, Cyb561d2, Traip, Slc26a6, Uqcrc1, Cdc25a, Map4, Lrrfip2, Cmtm6, Cmtm7, Stt3b, Gorasp1, Ttc21a, Eif1b, D830035M03Rik, Rpl14, Nktr,
Tcaim, 1110059G10Rik, Kif15, Tfe3, Gripap1, Pim2, Slc35a2, Pqbp1, Timm17b, Tbc1d25, Rpgr, Usp11, Dock11, Rpl39, Ndufa1, Rnf113a1, Cul4b, Utp14a, Hprt1, Mmgt1, Vma21, Hcfc1, Tafazzin, Dnase1l1, F8,
Fundc2, Zc4h2, Brwd3, Tspan6, Rpl36a, Rbm41, Prps1, Vcf2, Fam120c, A230072E10Rik, Sms, Rbbp7, Tceanc, Prps2, Lypla1, Gm37988, Cops5, Cspp1, Arfgef1, Terf1, Gm20587, Ptpn18, ENSMUSG00000100280, Inpp4a, ENSMUSG00000102231,
Mgat4a, Lipt1, Aff3, Chst10, Tex30, Gls, Gm37863, Maip1, Tyw5, Cyp20a1, Abi2, Eef1b2, Ndufs1, Klf7, Rpe, Aamp, Pnkd, Ttll4, Tuba4a, Ap1s3, Fam124b, Cab39, Nmur1, Ptma, Cops7b,
Dusp28, Mterf4, Gm28535, Kdsr, Steap3, Ccdc93, Rab3gap1, Ikbke, Lax1, Gm28556, Rgs1, Rnf2, Rgsl1, Gm9530, Mr1, Qsox1, Gm26224, Vamp4, Uap1, Gm37748, Gm6345, Cfap126, Tomm40l, Ifi209, Or10aa1,
Fh1, Ahctf1, ENSMUSG00000073486, Nvl, Cnih4, Wdr26, Gm5533, Fbxo28, Iars2, Gm37785, Cenpf, Gm37074, Zbtb2, Zc3h12d, Tab2, Stx11, Hivep2, ENSMUSG00000037535, Gm40614, Epb41l2, Arhgap18, Trmt11, Ncoa7, Slc60a2b, ENSMUSG00000097890,
Amd1, Cdk19, ENSMUSG00000038491, Cd164, Scml4, Man1a, Gm16998, Msl3l2, Tbc1d32, Lims1, Dnajb12, 1110002J07Rik, Gm26576, Gm49454, Ccdc6, Gm46234, Ddt, Gstt2, Derl3, Pcnt, Adarb1, Pfkl, Cstb, Cnn2, Atp5f1d,
Midn, Pwwp3a, Ndufs7, Gamt, ENSMUSG00000089228, Zfr2, Pip5k1c, Gna15, Gm47697, Tdg, Washc4, Appl2, Pwp1, Scyl2, 1500026H17Rik, Ikbip, Apaf1, Cfap54, Gm17745, Gm33377, Btg1, Poc1b, Ppp1r12a, Glipr1, Yeats4,
Gm48772, Ppm1h, Usp15, ENSMUSG00000099088, Gm4129, Hsd17b6, Baz2a, Cs, Rnf41, Myl6, Gm31793, Ddx56, Zpbp, C1d, Slc1a4, Sertad2, Usp34, Pus10, Pex13, Fancl, Chac2, Lcp2, Cyfip2, Mrnip, Mgat4b,
Slc22a5, Ccdc69, Mrpl22, Zkscan17, 4933439C10Rik, Nt5m, Srebf1, Gid4, Atpaf2, Mapk7, Snord49b, Snord49a, 2410006H16Rik, Lrrc75a, Mmgt2, Pfas, Gps2, Ctdnep1, Elp5, ENSMUSG00000105100, Phf23, Gm21988, Rnasek, Med11, 4930544D05Rik,
Pfn1, Camta2, Zfp3, Ctns, Shpk, Sgsm2, 1700016P03Rik, Dph1, Crk, Git1, Nufip2, Myo18a, Dhrs13, Dhrs13os, Bltp2, Poldip2, Vma12, Ccnq, C030013C21Rik, Slfn1, Bcas3, Smg8, ENSMUSG00000098641, ENSMUSG00000104896, ENSMUSG00000098925,
ENSMUSG00000105115, Mtmr4, Supt4a, Mks1, Mrps23, Trim25, Pctp, Phb1, ENSMUSG00000085578, 4833417C18Rik, Gm11537, Cisd3, B230217C12Rik, Cdk12, Stard3, 1700003D09Rik, Ccr7, Smarce1, Hap1, Odad4, Ghdc, Naglu, Ezh1, ENSMUSG00000065944, Tmem101,
Ubtf, Slc25a39, Hexim1, Taco1, ENSMUSG00000085255, Snord104, Gm22711, ENSMUSG00000105884, Polg2, Gm11656, Cd300lf, Rab37, Nherf1, Tmem94, Tsen54, Caskin2, Llgl2, Unc13d, Sec14l1, ENSMUSG00000054418, ENSMUSG00000085434, Cbx8, Rnf213, Baiap2, Gm11767,
Pcyt2, Dcxr, Fn3krp, Rab10, Dnmt3a, Wdcp, Wdr35, Ttc32, ENSMUSG00000069755, 3110053B16Rik, Kidins220, ENSMUSG00000113774, ENSMUSG00000113669, Bcap29, Hbp1, Bzw2, Ankmy2, Agmo, Dock4, Zfp277, Pnpla8, Gm47096, Nubpl, Klhdc1, Klhdc2,
Arf6, ENSMUSG00000052673, 5830428M24Rik, Vcpkmt, Sos2, Pygl, Dhrs7, Zbtb1, Zbtb25, Plekhg3, Gm30025, Dcaf5, Map3k9, Zfyve1, Zfp410, Gm47484, Aldh6a1, Lin52, Tmed10, Gm47819, Fos, Batf, Angel1, Tmed8, Samd15,
Gm47196, Psmc1, Gm10433, Gm48296, Ppp4r3a, D130020L05Rik, Gm20702, Rin3, Atg2b, Gskip, Cyp46a1, Hsp90aa1, Clba1, Tex22, ENSMUSG00000113440, H2bc8, H2ac8, ENSMUSG00000104771, Cmah, ENSMUSG00000084788, E2f3, Uqcrfs1, Serpinb9, Nqo2, Psmg4,
Nrn1, ENSMUSG00000100760, Bloc1s5, Gm47400, Nedd9, ENSMUSG00000114585, Hivep1, Ranbp9, Mylip, ENSMUSG00000113987, Gm47523, ENSMUSG00000097375, Gm37238, Spin1, Sema4d, Syk, Grk6, B230219D22Rik, Fbxl21, Ubqln1, Qng1, Hnrnpk, Rmi1, ENSMUSG00000096212, ENSMUSG00000113626,
Platr25, Fancc, Slc35d2, ENSMUSG00000044081, Zfp65, Gm47467, Naip2, Gtf2h2, Srek1, Kif2a, Gapt, Gm15326, Ndufs4, Rpp14, Fhit, ENSMUSG00000114586, Ube2e1, Ndst2, Vcl, Lrmda, Arhgef3, Tasor, Tkt, Sh3bp5, Wdfy4,
Gm49024, Wapl, ENSMUSG00000115007, Psmc6, Ttc5, Gm49256, ENSMUSG00000106481, Ppp1r3e, Bcl2l2, Gm20521, Ngdn, Thtpa, Psme1, Sdr39u1, Sorbs3, Reep4, Nudt18, Itm2b, Esd, Diaph3, Uchl3, Fbxl3, Slain1, ENSMUSG00000093192, Dnajc3
